# PLK2 (polo like kinase 2)

Organism: Homo sapiens
Source: KEA3, PhosphoNetworks.rawKSI library
Content: substrates found on protein microarrays (PhosphoNetworks)

Substrates (67):
- CSRP3 (cysteine and glycine rich protein 3)
- ETV7 (ETS variant transcription factor 7)
- PPP1R13L (protein phosphatase 1 regulatory subunit 13 like)
- LIG1 (DNA ligase 1)
- PMS2P3 (PMS1 homolog 2, mismatch repair system component pseudogene 3)
- KHDRBS2 (KH RNA binding domain containing, signal transduction associated 2)
- ASAP3 (ArfGAP with SH3 domain, ankyrin repeat and PH domain 3)
- UBXN1 (UBX domain protein 1)
- ZBTB18 (zinc finger and BTB domain containing 18)
- MAGEB6 (MAGE family member B6)
- MAPK12 (mitogen-activated protein kinase 12)
- EXOSC7 (exosome component 7)
- RPA1 (replication protein A1)
- ZCCHC8 (zinc finger CCHC-type containing 8)
- EIF4H (eukaryotic translation initiation factor 4H)
- SMAD3 (SMAD family member 3)
- ATF6 (activating transcription factor 6)
- GPBP1L1 (GC-rich promoter binding protein 1 like 1)
- RBM17 (RNA binding motif protein 17)
- MBNL3 (muscleblind like splicing regulator 3)
- ZBTB44 (zinc finger and BTB domain containing 44)
- OLIG3 (oligodendrocyte transcription factor 3)
- LDOC1 (LDOC1 regulator of NFKB signaling)
- FAM110D (family with sequence similarity 110 member D)
- HMGN3 (high mobility group nucleosomal binding domain 3)
- SRXN1 (sulfiredoxin 1)
- ZNF414 (zinc finger protein 414)
- ABI2 (abl interactor 2)
- LRRFIP1 (LRR binding FLII interacting protein 1)
- CCM2 (CCM2 scaffold protein)
- LUZP1 (leucine zipper protein 1)
- MAPK7 (mitogen-activated protein kinase 7)
- PBX2 (PBX homeobox 2)
- ASPSCR1 (ASPSCR1 tether for SLC2A4, UBX domain containing)
- RXRG (retinoid X receptor gamma)
- RUVBL1 (RuvB like AAA ATPase 1)
- TERF2IP (TERF2 interacting protein)
- SSBP3 (single stranded DNA binding protein 3)
- TRIP6 (thyroid hormone receptor interactor 6)
- BMX (BMX non-receptor tyrosine kinase)
- HPCA (hippocalcin)
- ETS1 (ETS proto-oncogene 1, transcription factor)
- ZDHHC11 (zDHHC palmitoyltransferase 11)
- MIS18BP1 (MIS18 binding protein 1)
- TSC22D4 (TSC22 domain family member 4)
- TRIM28 (tripartite motif containing 28)
- SSBP4 (single stranded DNA binding protein 4)
- UBE2A (ubiquitin conjugating enzyme E2 A)
- PRKACB (protein kinase cAMP-activated catalytic subunit beta)
- MLX (MAX dimerization protein MLX)
- MDM4 (MDM4 regulator of p53)
- ANKS1A (ankyrin repeat and sterile alpha motif domain containing 1A)
- ZHX1 (zinc fingers and homeoboxes 1)
- HCLS1 (hematopoietic cell-specific Lyn substrate 1)
- CLK1 (CDC like kinase 1)
- EIF4B (eukaryotic translation initiation factor 4B)
- SNRNP70 (small nuclear ribonucleoprotein U1 subunit 70)
- PPIE (peptidylprolyl isomerase E)
- FIP1L1 (factor interacting with PAPOLA and CPSF1)
- XRCC4 (X-ray repair cross complementing 4)
- BFAR (bifunctional apoptosis regulator)
- TRIP10 (thyroid hormone receptor interactor 10)
- ARHGAP20 (Rho GTPase activating protein 20)
- SARS1 (seryl-tRNA synthetase 1)
- CTTN (cortactin)
- CCDC25 (coiled-coil domain containing 25)
- TFPT (TCF3 fusion partner)
